Phenotype: normal chromatin binding at replication origin
Species: Schizosaccharomyces pombe
Database: PomBase single-locus phenotype annotations
Description: A molecular function phenotype in which occurrence of chromatin binding by a gene product (usually a protein) in a mutant is normal (i.e. indistinguishable from wild type) at an origin of replication.
Identifier: FYPO:0003800
Synonyms: normal chromatin binding at origin of replication
Parent terms: is a normal chromatin binding

Genes whose perturbation gives this phenotype (3):
- clr4 (histone lysine H3-K9 methyltransferase (Suv39) Clr4): clr4delta (deletion, Chromatin immunoprecipitation experiment) PMID:21151114
- cdc45 (DNA replication pre-initiation complex subunit Cdc45): sna41-928 (unknown, Not assayed or wild type, Chromatin immunoprecipitation experiment) PMID:15194812
- mcm5 (MCM DNA helicase complex subunit Mcm5): nda4-108 (amino_acid_mutation, Not assayed or wild type, Chromatin immunoprecipitation experiment) PMID:15194812
